microRNA set: endoplasmic reticulum-plasma membrane contact site
Species: Homo sapiens
Database: miEAA, miRPathDB GO Cellular component mature

microRNAs (2):
hsa-miR-6845-5p, hsa-miR-6762-5p
